Organism: Homo sapiens
Source: ChEA3 tissue library, pancreas
Content: genes co-expressed with the factor in samples of this tissue

Co-expressed genes (299):
FRZB, SOX21, IGFBP2, C2orf69P3, LRAT, SAT1, HOXA1, LL22NC03-24A12.9, SOX2, CRISPLD1, NEFL, PCDH19, HOXA4, MAF, SERPINF1, CBLIF, IGDCC3, F8A2, RARB, GFRA1, GDF3, HOXD1, SOX3, PDE11A, MARCKS,
DBX1, DMRT3, HS6ST2, DRC1, C1QL2, AC009336.19, WFIKKN1, AC096582.8, BCAM, GLB1, BMP3, MAP3K19, RP11-364B14.3, CFAP77, SMTNL2, TUBB2B, TEX26, ARHGAP42P2, GSTA3, RBM46, CLIC5, FAM181A, HES1, CLIC6, TMEFF1,
HOXA5, AC138647.1, MOXD1, EMID1, HOXD4, GUCA1A, PLCL1, PRKG2, HES5, PHOX2B, GALM, ITM2A, CIMIP2B, CPZ, IGF2, CRABP1, PPP6R2P1, NEUROD4, PPP1R3B, FZD2, MSI1, HOXC5, GATA4, P2RX4, FREM2,
SP8, ART5, KRTAP1-3, NRXN3, HOXD3, CCDC60, GALNT16, PLPPR3, CIMAP3, ACKR3, LRRC73, FOXJ1, PURG, GPC4, AC115115.4, ISX, GRIN3B, ABHD17AP6, DPYSL5, CTD-2521M24.10, FIGNL2, PMEL, NPY5R, VIPR2, SPSB4,
TYRO3, KLHL13, LRRC4B, NR2F6, WDR86, LHFPL1, FAM171A2, WDR38, TMEM47, SSC4D, WFDC2, FAM131B, PRM1, ZFP36L1, IER5L, SALL1, SBK1, CNN2P11, PRR5-ARHGAP8, RP5-961K14.1, GPC2, LRCH2, TEKT2, TSPAN6, FOXA1,
TLCD4, CADM4, SLITRK2, ADGRL3, ADAMTS7, ANKRD66, RP11-235G24.2, AC104131.1, CTD-2313D3.1, CNGA4, HOXC4, IRF2BPL, MDK, UNCX, VANGL2, HOXA3, VRTN, MKRN4P, RP11-692N5.2, GDF15, PLTP, ZMYM3, SPAG6, DLL1, ZCCHC12,
NRARP, ZNF703, MYCL, HOXB2, ZNF764, RP11-344E13.1, BNIP5, DSC2, SLC15A2, NHLH1, CTXN1, AADACL4, HABP2, CFAP126, RHOU, CNTN2, FXNP1, CFAP100, PRMT2IP, DNM1P50, RP11-104C4.4, HPX, SYNPR, RCOR2, NELL2,
SPMIP6, HNRNPA0, RP11-903H12.5, GAL3ST3, MFAP2, POU3F4, AMBP, AGR3, GOLGA2P10, SLC7A3, TFAP2B, RAD1P2, TMEM35A, CADM3, SERPINF2, LLGL1, EVX2, RFX4, DDAH2, TUBA3GP, SOX11, CERS4, CCDC177, VPS37D, SOX14,
TMEM178A, HIC2, GPM6B, RPRM, RBPMS, TMSB15A, CPXM1, QPRT, MLLT11, FSTL1, CA14, MID1IP1, ZIC1, CFAP52, POU3F2, ARID3A, NDNF, ARSL, CCDC160, SLC35A2, SOX1, CH17-478G19.2, STMN4, PRKAB2, TBX22,
ZBBX, SYAP1, CFAP276, GATA6, ATF3, ZNF474, RAP2C, AC009133.22, AKAP14, ANGPT2, TSGA10IP, PDIA5, PCDHB5, LRRN1, CTD-2342I9.1, NREP, ARID3B, CFAP90, FBXO2, DPEP3, PAICSP7, EBF4, MANBA, EFS, TRH,
ZFP36L2, SHROOM2, ARMC3, UGT3A1, AGPAT4, SINHCAF, LIFR, HES3, IGLON5, HEPH, SLC17A8, PLD3, SPINT1, CIMIP1, ANKRD53, PGM5P4, KDM6A, EFNB3, COL4A5, CDO1, CASK, RP11-15E1.6, CCKBR, GPR50, RIMS4,
ARSLP1, CNTFR, SULT1C4, FGB, AUTS2, LARGE1, VWCE, TRABD2B, FAM181B, PHLPP1, ENPP7P13, RP11-350D17.3, FOXA2, CDH3, NEUROG1, CTPS2, NHLH2, MEX3B, OVGP1, LKAAEAR1, HES4, IFT140, NIPSNAP1, BAALC

Transcription factor: HOXB1 (homeobox B1)
